Organism: Homo sapiens
Source: Gene Ontology annotations
Aspect: biological process
Evidence codes: IEA electronic annotation; ISS sequence or structural similarity

Genes annotated directly (3):
- GHRL (ghrelin and obestatin prepropeptide): involved in, IEA
- TAPT1 (transmembrane anterior posterior transformation 1): involved in, ISS
- TMEM119 (transmembrane protein 119): involved in, ISS; IEA

GO term: positive regulation of bone development
Any process that activates or increases the frequency, rate or extent of bone development.
Identifier: GO:1903012
Synonyms: up regulation of bone development; up-regulation of bone development; upregulation of bone development
Parent terms: is a positive regulation of developmental process; is a positive regulation of multicellular organismal process; is a regulation of bone development
Regulates: positively regulates bone development
